Disease: acatalasia
Species: Danio rerio
Database: Alliance of Genome Resources disease annotations
Description: A peroxisomal disease characterized by loss of catalase activity in erythrocytes that has material basis in homozygous mutation in the CAT gene on chromosome 11p13.
Identifier: DOID:2582
Synonyms: acatalasemia; Acatalasemia Japanese Type; Acatalasemia Swiss Type; Catalase Deficiencies; Catalase Deficiency; CAT-RELATED CONDITION
Parent terms: is a peroxisomal disease
Evidence codes: IEA electronic annotation

Associated genes (1):
- cat (catalase): implicated via orthology, IEA based on CAT (Hsa), Cat (Mmu)
